GO term: negative regulation of fatty acid oxidation
Species: Gallus gallus
Database: Gene Ontology annotations
Description: Any process that stops, prevents, or reduces the frequency, rate or extent of fatty acid oxidation.
Identifier: GO:0046322
Synonyms: down regulation of fatty acid oxidation; down-regulation of fatty acid oxidation; downregulation of fatty acid oxidation
Parent terms: is a negative regulation of fatty acid metabolic process; is a regulation of fatty acid oxidation
Regulates: negatively regulates fatty acid oxidation
Child terms with annotated genes: negative regulation of fatty acid beta-oxidation (1)
Aspect: biological process
Evidence codes: IEA electronic annotation; ISS sequence or structural similarity

Genes annotated directly (4):
- ACACB (acetyl-CoA carboxylase beta): involved in, IEA
- SOX9 (SRY-box 9): involved in, ISS; IEA
- SIRT4 (sirtuin 4): involved in, IEA
- APPL2 (adaptor protein, phosphotyrosine interacting with PH domain and leucine zipper 2): involved in, IEA
